fluorouracil
Homo sapiens, Harmonizome dataset GeneRIF Biological Term Annotations

Set type: biological term
Association: gene-biological term associations from literature-supported statements describing functions of genes
Measurement: association by literature curation

Genes (8):
HK2, TOP1, BAX, AOC1, SLC15A1, DPYD, TP53, TYMS
